Organism: Caenorhabditis elegans
Source: WormBase phenotype annotations

Genes whose perturbation gives this phenotype (28):
- cyb-3 (G2/mitotic-specific cyclin-B3): (RNAi) WBPaper00033122
- dlg-1 (Disks large homolog 1): (RNAi) WBPaper00032467
- egg-1 (LDL receptor repeat-containing protein egg-1): (RNAi) WBPaper00004886
- ego-1 (RNA-directed RNA polymerase): (allele) WBPaper00004137
- fln-1 (Calponin-homology (CH) domain-containing protein;FiLamiN (actin binding protein) homolog): (allele) WBPaper00042394; (RNAi) WBPaper00037051
- fog-2 (F-box domain-containing protein): (allele) WBPaper00031349
- hlh-29 (BHLH domain-containing protein): (allele) WBPaper00041789
- ipp-5 (inositol-polyphosphate 5-phosphatase;putative type I inositol 1,4,5-trisphosphate 5-phosphatase): (allele) WBPaper00005268
- itr-1 (Inositol 1,4,5-trisphosphate receptor itr-1): (allele) WBPaper00042394; (RNAi) WBPaper00024307
- let-23 (Receptor tyrosine-protein kinase let-23;receptor protein-tyrosine kinase): (RNAi) WBPaper00024307
- let-413 (PDZ domain-containing protein;Protein Scribble homolog let-413): (RNAi) WBPaper00032467
- lev-11 (Levamisole resistant protein 11;Tropomyosin;Tropomyosin isoforms a/b/d/f;Tropomyosin isoforms c/e): (RNAi) WBPaper00013408
- lfe-2 (Inositol-trisphosphate 3-kinase homolog): (allele) WBPaper00042394
- nhr-6 (Nuclear hormone receptor family member nhr-6): (allele) WBPaper00031349; (RNAi) WBPaper00006412; (RNAi) WBPaper00031349
- par-3 (PDZ domain-containing protein;Partitioning defective protein 3): (RNAi) WBPaper00024262
- pat-10 (EF-hand domain-containing protein): (RNAi) WBPaper00013408
- pezo-1 (Piezo-type mechanosensitive ion channel component 1): (allele) WBPaper00059759
- plc-1 (1-phosphatidylinositol 4,5-bisphosphate phosphodiesterase epsilon-1;Phosphoinositide phospholipase C): (allele) WBPaper00042394
- plc-3 (1-phosphatidylinositol 4,5-bisphosphate phosphodiesterase gamma plc-3): (RNAi) WBPaper00024307
- rho-1 (Ras-like GTP-binding protein rhoA): (RNAi) WBPaper00026850
- rme-2 (EGF-like domain-containing protein): (RNAi) WBPaper00033122
- rnr-2 (Ribonucleoside-diphosphate reductase small chain): (RNAi) WBPaper00033122
- tbb-2 (Tubulin beta-2 chain): (RNAi) WBPaper00033122
- ten-1 (EGF-like domain-containing protein;Teneurin-1;Tox-GHH domain-containing protein): (RNAi) WBPaper00025239
- tln-1 (FERM domain-containing protein;I/LWEQ domain-containing protein;Talin central domain-containing protein): (RNAi) WBPaper00006281
- vab-1 (Ephrin receptor 1): (allele) WBPaper00035407
- vav-1 (Protein vav;Protein vav-1): (allele) WBPaper00026850
- vha-8 (V-type proton ATPase subunit E): (RNAi) WBPaper00006007

Further genes annotated to more specific terms (1):
efn-2

Phenotype: ovulation variant
Any variation that disrupts the release of a mature oocyte into the spermatheca (for subsequent fertilization), compared to control.
Identifier: WBPhenotype:0000666
Parent terms: is a organism behavior variant
Child terms with annotated genes: inhibition of ovulation variant (2)
